# negative regulation of clathrin-dependent endocytosis

Organism: Xenopus tropicalis
Source: Gene Ontology annotations
Aspect: biological process
Evidence codes: IBA biological aspect of ancestor

Any process that stops, prevents or reduces the frequency, rate or extent of clathrin-mediated endocytosis.

Genes annotated directly (1):
- unc119 (unc-119 lipid binding chaperone): involved in, IBA

Identifier: GO:1900186
Synonyms: down regulation of clathrin coated pit-dependent endocytosis; down regulation of clathrin-dependent endocytosis; down regulation of clathrin-mediated endocytosis; down-regulation of clathrin coated pit-dependent endocytosis; down-regulation of clathrin-dependent endocytosis; down-regulation of clathrin-mediated endocytosis
Parent terms: is a negative regulation of receptor-mediated endocytosis; is a regulation of clathrin-dependent endocytosis
Regulates: negatively regulates clathrin-dependent endocytosis
